Kinase: PRKD2 (protein kinase D2)
Species: Homo sapiens
Database: KEA3, Cheng.PPI library
Content: binding partners compiled by Cheng and colleagues

Interacting proteins (20):
CSNK1A1, RXRA, GLRX3, GORASP1, SNRNP70, RARB, CSNK1E, HDAC7, PFDN1, GRIP1, HEY1, CASK, HDAC5, IFNAR1, PDLIM7, PSG3, TGOLN2, XPO1, DST, MTF2
